# mmu-miR-297a-5p

Organism: Mus musculus
Source: RegNetwork

Targets (306):
Gabrb3, Olfm3, Orai1, Lrrc40, Kcns3, Slmap, Lratd1, Mras, Col4a3, Sorcs3, Cdk8, Zfp729a, Nr2e1, Ssxb13, St18, Ankrd44, Prmt8, Cul5, Cdc14a, Lrrc42, Vamp1, Armc8, Uck2, Acp3, Lcorl,
Trappc6b, Slc26a6, Tsc22d3, 2010106E10Rik, Tfap2b, Lpl, Scn8a, Ssxb10, Arhgap26, Ypel5, Phtf1, Ssbp2, Cenpl, Nufip2, Vegfa, Homer1, Nin, Creb1, Cdk13, Eloa, Slc1a6, Gm5168, Pitpnc1, Ntrk3, Hecw1,
Ddx3x, Rfx3, Slc25a21, Foxk1, Bean1, Snap91, Spata24, Dhx9, Strip1, Zfp827, Celf2, Psme3, Snrpb, Slco3a1, Tjp1, Etf1, Cd164, Zeb2, Mctp2, Lcn10, Bach1, Inpp4a, Cend1, Ccser1, Csmd3,
Slitrk1, Odz2, Cpne3, Catsperg1, Top2b, Gabrq, Sip1, Nrip3, Dlgap4, Irag1, Slc33a1, Kdf1, Mtrex, Cdh11, Oxgr1, Pbx3, Eif4enif1, Eif5b, Smoc2, Amotl1, Btbd3, Nebl, R3hdm2, Ric8b, Mef2a,
Klhl29, Gk, Fcrla, Adk, Tmc2, Jmjd1c, Arih1, Thap1, Filip1l, Zc3h7b, Bptf, Atxn10, Slc10a7, Gabrb2, Mtf2, Hivep2, Pik3c2a, Pced1a, Magt1, Larp4, Arrdc3, Selenof, Acer3, Tbc1d23, Fyb1,
Ntf3, Uty, Birc6, Cep295, Cadm2, Zfp518b, Trf, Pcolce2, Usp25, Txlnb, Azin1, Epb41l1, Ttn, Ctdp1, Xrcc4, Ssxb2, Prlr, Sgk3, Fndc3b, Plaat3, A930018P22Rik, Ssxb1, Myo9a, Mbtps2, Slc1a2,
Vldlr, Kcnc1, Gabpb2, Sertad2, Rrad, Crebrf, Zfp462, Itpr1, Sipa1l2, Iars1, Elfn1, Dazl, Camkk1, Sema3a, Nup58, Mmp20, Dusp16, Ypel3, Epc1, Ptprg, A330008L17Rik, Zfp831, Dnajb12, Bcl2, Fezf1,
Fhod3, Dnm3, Glcci1, Cyria, Jak2, Fut9, Pla2g4a, Lrch1, Zbtb43, Pappa, Tceal9, Ppp4r2, Arid2, Atl1, Lrp2, Serpina3a, BC013529, Slc35d3, Arhgef11, 4921524J17Rik, Kcnk2, Slc20a2, Magi1, Zswim6, Prl8a6,
Atg5, Msh6, Fam149b, Ctnnd2, Insm1, Rnf138, Adam10, Ott, Prps2, Aff4, 9930038B18Rik, Maml2, Ormdl2, Adnp, Dbc1, Slc4a4, Nrf1, Dnmt3a, Mast1, Nr3c2, Ncam2, Bcl11b, Tbc1d19, Pcdh8, Wiz,
Cpn1, Plcb1, C77370, Kcnh5, Arhgef9, Krit1, Tbx18, Dcx, Steap3, Rnf220, Marchf4, Atg4a, Grin2b, Mef2c, Tfip11, Bcl3, Dapk1, Srgap3, Tnrc6b, Atrn, Fcer1a, Gnaq, Ttc39a, Nsd2, Fam110b,
Kmt5a, Wbp1, Tcf7l2, Ppp2r5c, Tulp4, Pfn1, Foxp3, Tmem47, Npas3, Papola, Tdrkh, Fyn, Megf11, Cabs1, Gpr101, Hsf1, Adamtsl3, Zfp36l1, Zfyve16, Elavl4, 1700010I14Rik, St8sia1, Prrg2, Ipo9, Sv2a,
Tmem26, Qrich1, Lamp2, Dlgap1, Mill1, Clec4d, Ash1l, Tcerg1, Slitrk6, Kansl1l, Ceacam20, Fndc3a, Amph, Dlk1, Sike1, Gfra2, Gpr6, Nampt, Gbp7, Chic1, Tubgcp5, Picalm, Srsf2, Psg21, Etv5,
Cttnbp2, Ap1s2, Htr2c, Arl5a, Nrxn1, Tns1
